Organism: Gallus gallus
Source: Gene Ontology annotations
Aspect: molecular function
Evidence codes: IEA electronic annotation

Genes annotated directly: enables, IEA (6):
PSMB4 PSMA5 PSMA1 PSMB2 PSMA7 PSMA2

GO term: structural constituent of proteasome
The action of a molecule that contributes to the structural integrity of the proteasome.
Identifier: GO:0140756
Parent terms: is a structural molecule activity
